GO term: BCL-2 complex
Species: Canis lupus familiaris
Database: Gene Ontology annotations
Description: A homodimeric protein complex consisting of BCL-2, a member of the Bcl-2 family of anti- and proapoptotic regulators.
Identifier: GO:0097148
Parent terms: is a Bcl-2 family protein complex
Aspect: cellular component
Evidence codes: IEA electronic annotation

Genes annotated directly (1):
- BCL2 (BCL2 apoptosis regulator): part of, IEA
